ZNF234 (zinc finger protein 234)
Homo sapiens, ChEA3 tissue library, lung

Content: genes co-expressed with the factor in samples of this tissue

Co-expressed genes (300):
SFXN2, ZFP14, ZNF674, MTO1, ZNF557, CA5A, TMEM266, OPRD1, ZNF829, ZNF506, PLEKHD1, ZNF788P, ABRAXAS1, RAD51D, PCDHA9, NIBAN3, ABHD1, MCF2L2, ZNF8, ZNF200, ZNF568, ARSG, ELMOD3, C1orf167, GFOD2,
ADGRD2, GREB1, HAMP, FRRS1L, TPH2, HINFP, CTC-281F24.3, SERPINA10, RP11-307A17.2, ZNF713, SLC51A, LYRM7, PDE6A, TPRXL, ZNF37A, ZNF667, ZNF850, TRIM73, ZNF527, NANOG, MRPS17P1, SMIM8, ZNF225, PPP5D1P, SPRYD4,
GOLGA8R, SLC2A5, MSANTD1, TBCK, ZNF716, ZNF793, C5AR2, IGHVII-30-43, CTD-2521M24.4, TYRO3, RPS6KA5, CRACR2A, RP11-551L14.4, GPALPP1, XPNPEP3, C2orf81, ZNF587, CATSPER2, KIAA2012, POLN, ZNF383, TSLIG3C, ETFBKMT, PKD1L2, ZNF419,
INPP5B, CFAP107, ZNF169, METTL8, CYB5R5, KIR3DX1, ZNF765, CACNG8, C17orf75, ZNF329, CYP27C1, IRGQ, ZBTB3, MYO15A, WNT9B, LPAL2, GUSBP3, ZNF445, LRCH3, SLC35E3, FAAP24, ZKSCAN3, RILPL1, SLC24A2, ZNF382,
RASGRP3, ZNF556, ZNF562, FAM106A, DHODH, CLLU1, YWHAQP5, NLRP12, CA5B, SLC4A8, TAF8, MTPAP, PCDHGA6, ZBTB8B, DBT, MPHOSPH9, ZNF7, DFFA, ZNF549, SLC25A45, ZNF233, SLC60A2, TCEANC2, AGO3, NMNAT1,
ACSM2B, LRRC57, SCN11A, KCNB1, HEMK1, FAM221A, ZNF426, ASB18, ZNF529, ACBD7, A1BG, ANKLE1, TCF23, ZNF665, CCL28, CRYBB2P1, XKR4, C15orf40, AP1M1, CCDC30, CERS5, ZNF891, MYLK3, ALG11, C3orf70,
PCDH11Y, TRUB2, KIF6, ZNF431, HELB, CCDC122, ZNF785, TMEM213, ZNF519, ZNF814, CHEK2, ZNF835, UBXN2A, NOS1, DISP2, ZNF385C, ZNF345, GPR137C, ZNF766, KCNJ14, RP11-339B9.1, RP11-169L17.3, NPFFR1, ZNF85, FBXL20,
CCDC90B, BDH1, BCAS4, RP5-1000K24.2, GABPB2, NRDE2, PIGP, RP11-566K19.12, SLC22A20P, DLEU1, PDE6B, SLC26A8, CHST6, THAP6, TTC7B, SMYD4, KCNA7, FRMD1, KIN, PRKN, MGAT4C, ZNF726, OLA1P3, EYS, CATSPERG,
ATP6V0A2, MMS22L, ATP1A4, RP11-124D2.7, GEMIN6, MRLN, PUS7L, DMAC2L, PGBD4, CCDC144BP, NKAP, RBM28, GHR, YIPF4, ZCCHC8, ORC6, SLITRK5, ZNF273, KCNK6, PEX26, ZNF844, TMEM116, CFAP92, PDE12, ZNF157,
C2orf92, RNF115, CDH8, TRPV3, CYP1A2, MYOM3, NOS2P3, ZNF555, MROH7, ZNF670-ZNF695, FGF13, RNFT2, C8orf34, LINC02210, OPHN1, GPR82, SLC7A14, FAM227A, CHAF1B, OR7E94P, ASB3, HERC2P5, CCDC171, HERC2P8, SLC9A4,
SLC13A5, METTL21A, SGSM1, ZNF396, MED17, C4orf36, INO80C, SHC4, MTRFR, CCDC144A, STOML1, ZNF493, MAPKAPK5, OR7D2, CYSLTR1, GRIN2B, ZNF37BP, NOX5, RGMA, ZNF585A, SLC24A4, EFCAB12, HLA-L, CTD-2206N4.4, CHST12,
SLC28A2, AAK1, SRARP, POU5F1B, PSPN, PINLYP, WDPCP, NUBPL, EFCAB11, BEAN1, GYG2P1, CEP43, FAM47E, ASPA, RP11-646I6.3, MED9, MYT1L, XKR9, DRC8, TMEM192, CSPG4P12, RP11-111M22.2, SLC35D4, KCNG4, AC110926.4
